vasoconstriction
Macaca mulatta, Gene Ontology annotations

A decrease in the diameter of blood vessels, especially arteries, due to constriction of smooth muscle cells that line the vessels, and usually causing an increase in blood pressure.

Identifier: GO:0042310
Synonyms: negative regulation of blood vessel size
Parent terms: is a blood vessel diameter maintenance
Child terms with annotated genes: vascular associated smooth muscle contraction (6)
Aspect: biological process
Evidence codes: IBA biological aspect of ancestor; IEA electronic annotation

Genes annotated directly (2):
- EDNRA (endothelin receptor type A): involved in, IBA; IEA
- EDNRB (endothelin receptor type B): involved in, IEA; IBA

Genes annotated directly: involved in, IEA (8):
BDKRB2, EDN1, EDN2, EDN3, HTR1B, HTR1D, HTR2B, HTR7

Further genes annotated to more specific terms (1):
MYL9
